Transcription factor: RELA (RELA proto-oncogene, NF-kB subunit)
Organism: Homo sapiens
Source: UniBind robust binding sites (part 1 of 10)
Method: ChIP-seq peaks with a well-placed motif match, within 1000 bases of a transcription start site; from most of the collection's experiments

Genes with a site, most supported first (25170):
WRAP53, TP53, MITD1, MRPL30, NFKBIZ, CHILL1, MAML2, IL32, CFLAR, HIVEP1, AC005050.3, NFKB2, MAP2K3, EBI3, ICAM1, EML2-AS1, IL4I1, ENSG00000223725, ENSG00000272269, NUP153, CSF1, OAS3, NFKBIA, LRG1, ENSG00000267385,
TICAM1, CREB1, NFKB1, AF213884.3, IRF2, MIR3142HG, LINC01366, TNFAIP3, ENSG00000237499, STX11, ENSG00000228393, EIF2S3, RNU5D-1, MAP3K8, ENSG00000289874, LPXN, BIRC3, ZC3H12C, AP000757.2, ENSG00000273015, PAN2, ZFP36L1, SPPL2A, BACC1, CYB561,
ENSG00000227036, THOC1, ENSG00000263884, MIR3191, IFIH1, GCA, SF3B1, SLC9A8, ARHGAP31-AS1, CCNL1, UBE2D3, ENSG00000246560, PARP8, ENSG00000289056, BNIP1, ENSG00000253172, USP49, PIK3CD-AS2, MED18, LINC01686, ANO9, MIRLET7I, LINC01465, AC048341.2, ENSG00000289626,
ENSG00000238045, HNRNPL, MIR3190, APLF, FBXO48, NFE2L2, AC079305.1, STAT1, CNOT9, IRF2-DT, AC099343.4, NINJ1, ENSG00000226944, RNF207, NIBAN1, ZNRD2, ENSG00000260233, FCHSD2, SSPN-AS1, MIRLET7IHG, DRAM1, ENSG00000285448, BAZ1A-AS1, BAZ1A, PRRT2,
ENSG00000280893, IKZF3, MKNK2, RELB, PLA2G4C, REL, REL-DT, METTL21A, LOC101927344, BX539320.1, RBPJ, TIFA, AC123595.1, AC123595.2, AL358933.1, ZSCAN16-AS1, IL7, ENSG00000285744, TNFRSF9, TRAPPC3, DYNLT4, ENSG00000290041, STXBP3, NRAS, RPRD2,
IKBKE, COMMD3, COMMD3-BMI1, MASTL, YME1L1, IFIT3, NOLC1, MIDEAS, MAPK6, MAPK6-DT, AC074050.2, CLUHP3, CYLD, MIR3181, CYLD-AS1, CCDC57, GNA15-DT, ENSG00000267582, NFKBID, ZFP36L2, HMGXB4, CIP2A, DZIP3, ATP5ME, MYL5,
IL6ST, IL6ST-DT, ENSG00000248884, NCOA7, TRAF1, TFE3, RAP2C, RAP2C-AS1, ENSG00000289452, EXTL2, LMNA, ARAP1, STARD10, P2RY6, PHLDA1, ENSG00000257839, CNOT1, ENSG00000260851, NEK8, AC132872.2, APBA3, TANK, USP37, SGPP2, PTK6,
AP000355.1, SHISA5, PDZD2, GPBP1, ENSG00000289152, TAPBP, POLR1F, CBLL1, CBLL1-AS1, CYREN, AC083862.3, CCDC107, RMRP, ENSG00000158747, MICOS10, MICOS10-DT, ENSG00000270136, SMG7-AS1, PPP1R15B, ENSG00000288934, ARL5B, WAC, ENSG00000254635, MAP3K11, TAPBPL,
CD27-AS1, ENSG00000256128, PRPF39, PRPF39-DT, ZBTB25, ZBTB1, AL135818.1, GPR68, SNUPN, CHD2, MIR3175, UQCRC2, AC092119.2, NOD2, CX3CL1, RNASEK-C17orf49, KCTD11, TMEM91, FBXO46, BBC3, ITSN2, RPS27A, CLHC1, ASB1, AC016999.1,
FAM110A, MMP9, MIR6821, JAGN1, ALAS1, ARL6IP5, COX18, SAR1B, SEC24A, CD83, TJAP1, EPB41L2, HDAC9, ENSG00000188185, ENSG00000217825, IKBKB, IKBKB-DT, NBN, PVT1, CCDC28B, GATAD2B, LOC101928059, NEK2-DT, PATL1, RND1,
PGAM5, ENSG00000288767, GABPB1, GABPB1-IT1, ENSG00000244879, UNKL, CFAP69P1, SPECC1, RFFL, SYNGR2, SIRT2, NFKBIB, ENSG00000288919, COQ8B, IGKC, ACTR3, AC110769.2, NUP35, KANSL1L, AC006994.2, RNU6-107P, CFAP298, CFAP298-TCP10L, TNIP1, ENSG00000289970,
PBX2, TMEM69, HSD52, RFX5, RFX5-AS1, SNRPE, PHF21A, FKBP2, LOC114841035, CBX5, B2M, PATL2, ENSG00000277718, PER1, DHRS7B, LIMD2, ERN1, ARSG, SEC14L1, YJU2, ENSG00000280247, NEURL3, MIR1245A, MIR1245B, CFLAR-AS1,
DOCK10, ACKR3, LOC101928796, MTMR14, NKIRAS1, AC099541.1, UMPS, ENSG00000288713, PLXNA1, LRCH3, KLHL5, TRIM2, PTGER4, ENSG00000289540, AC104123.1, ENSG00000245261, ENSG00000289925, IFRD1, RMDN1, PCAT2, ACOT7, NECAP2, LINC00339, LINC01635, ENSG00000289694,
ANP32E, ARHGEF2, GORAB, GORAB-AS1, ELF3, RHOG, UEVLD, DPP3, ENSG00000255517, PANX1, NAP1L1, TMTC2, PPTC7, ORAI1, WARS1, TNFAIP2, ENSG00000259717, ENSG00000289917, DENND4A, MGRN1, TNFAIP1, IFT20, ENSG00000289957, SNHG20, SCARNA16,
MIR6516, LINC01775, AP1S3, OXTR, SETD5, CXCL10, ARHGAP24, ENSG00000288637, PPID, POC5, RARS1, CLK4, MAK, C6orf62, FOXP4, FOXP4-AS1, TMEM63B, MRPL14, HIP1, FAM167A, ENSG00000253669, ENSG00000280326, RIGI, SLC30A7, ENSG00000206828,
LINC00869, PRRC2C, OPTN, CCDC3, ENSG00000289266, NOC3L, PPFIBP2, GALNT18, TSG101, ENSG00000289499, TSPAN31, ZNF605, LOC124903064, ZNF140, CFL2, WDR89, LOC105370532, ENSG00000259374, TRIM69, MAN2C1, ENSG00000260274, EEF2K, EIF5A, SMARCD2, JMJD6,
METTL23, CYTH1, SS18, ENSG00000273654, EMP3, RRAS, OST4, LINC02579, ACSS1, RWDD2B, DCP1A, ALCAM, RMP64, NEPRO-AS1, POGLUT1, LOC102724877, NUP54, ENSG00000286074, RICTOR, ENSG00000289196, ELL2, IRF1, ENSG00000288851, H4C9, ENSG00000290032,
PSMB9, PNRC1, BRAF, ENSG00000253535, FKBP15, SLC31A1, CLIC4, MFSD2A, BCL10, ENSG00000223653, ADAR, TAGLN2, ENSG00000234678, ZNF678, ZNF670-ZNF695, ZNF670, TRIM8, WDR11, WDR11-DT, ENSG00000289518, NRXN2, PLEKHG6, CD69, TMPO, TMPO-AS1,
RPL7AP60, CCDC122, LACC1, ENSG00000214900, FCF1, AREL1, WDR25, SNRPA1, SNRPA1-DT, KREMEN2, ENSG00000288935, NDE1, TRPV3, RPL23A, STAT5A, ATP5MC1, SLC16A6, H3-3B, TRIP10, ITPKC, ATAD2B, MCFD2, XPO1, DARS1, DARS1-AS1,
TMBIM1, RASSF2, PARVB, MAP4, ADPRH, ATP2C1, SKIL, ENSG00000289385, NOCT, IL15, ENSG00000248693, SLC12A2, SLC12A2-DT, BPHL, RIOK1, CAGE1, TAP1, CGAS, ORC3, RARS2, KBTBD2, UPP1, GEM, DENND3-AS1, PLGRKT,
ZBTB26, SLC2A6, LZIC, NMNAT1, AL357140.2, RPS6KA1, BTBD19, NSUN4, RNVU1-27, SLC39A1, BTG2, BTG2-DT, ENSG00000229672, MINPP1, MIR4678, ENSG00000286445, PTEN, FAS, RNU6-1231P, EHD1, PAK1, RAB3IP, RAB21, CAPS2, CORO1C,
CBLN3, LGALS3, GPATCH2L, AC016526.4, SMG1, ENSG00000260352, MYO1C, DLG4, ENSG00000288929, ENSG00000288748, ENSG00000278954, CNTNAP1, CCR10, ICAM2, ENSG00000279748, AC008507.2, PAK4, RPS19, ZNF221, OR7E91P, VMA22, IMP4, SLC25A12, CASP10, GINS1,
CD40, ITPR1, LINC00877, TFG, GSK3B-DT, ISY1, ISY1-RAB43, ENSG00000288996, ISOC1, KDM1B, RIPOR2, LOC105374981, HLA-A, ENSG00000227766, ZC3H12D, LOC128031837, ENSG00000288640, PABPC1, TJP2, SURF6, RCC2, PTP4A2, LOC128031832, SF3A3, CRYZ,
CTSS, AIM2, HNRNPF, AL157394.3, ARL14EP, ARL14EP-DT, ENSG00000260877, SORL1, LINC02366, TRAF3, ENSG00000262560, ZNF609, MARF1, MIR484, ENSG00000288983, SIAH1, AC026461.3, PLLP, CFAP20, ENSG00000260927, BCL6B, STAT5B, TTC39C, SLC25A23, GPR108,
CDC37, MIR1181, NDUFB7, OPA3, BCAT2, ENSG00000288986, ANXA4, NAB1, SAMD10, GRK3, GRK3-AS1, CSF2RB, ITPR1-DT, BHLHE40, ENSG00000231304, SGO1, RBMS3, QTRT2, CCDC191, ARHGAP31, ZBBX, TFEB, EEF1A1, TSC22D4, BIN3,
GTF3C4, DDX31, SMS, AMER1, AL356317.2, ENSG00000290096, TYW3, MCL1, LOC105376479, P4HA1, GSTO2, MIR4482, FAM111A, BAD, GPR137, EFEMP2, UVRAG, LOC100132078, SORL1-AS1, C12orf57, RNU7-1, U47924.2, C1RL, C1RL-AS1, ETV6,
HELB, CDK17, BMF, TRPM7, LOC128092252, DMXL2, EDC4, NOB1, COX4I1, EMC8, SNHG29, ENSG00000277108, PSMC3IP, AC067852.5, BRCA1, FDXR, INO80C, ENSG00000267140, ENSG00000289891, BCL2, CD70, PRKD3, PRKD3-DT, WBP1, COQ10B,
CTDSP1, LOC124906119, SEC23B, NXT1, ENSG00000234832, IFNAR1, ENSG00000289238, LOC107985532, AP1B1, ENSG00000290778, TTLL12, PRKCD, FNDC3B, ZMAT3, SH3TC1, UTP3, HSPA4L, ANKRD33B, SYNPO, THG1L, TDP2, ACOT13, HCP5, ENSG00000233902, NDUFAF4,
ENSG00000220412, STARD3NL, DLD, CAAP1, APTX, DNAJA1, NRARP, ENSG00000289570, FAAP20, CACHD1, LOC101928718, DDX20, RNVU1-14, AC245014.3, LYSMD1, ENSG00000163156, COPA, NCSTN, ENSG00000288925, ENSG00000227925, PHYH, AMPD3, PFKM, HNRNPA1, STAT6,
CSRP2, OASL2P, HNRNPC, RNF31, PSME2, FLVCR2, ENSG00000259712, UBL7, UBL7-DT, RN7SL346P, FAM234A, LINC01569, PRR14, MIR4734, AC006449.6, CUEDC1, SERPINB8, LOC105372165, ILF3, MEGF8, ZNF581, AC006460.2, IFNAR2, EIF4A2, AC112907.3,
HES1, CXCL8, TTC23L, TTC23L-AS1, TICAM2, ENSG00000249249, MIR4638, ZFAND3, MAD2L1BP, DST, MAP3K5, RAET1K, COA1, ZNF3, ACHE, HILPDA, HILPDA-AS1, ENSG00000273184, UBN2, AZIN1, ENSG00000289653, COLEC10, FXN, ENSG00000285130, RC3H2,
SNAPC4, Y_RNA, VCAM1, STRIP1, LOC105378895, LOC107985203, CRTC2, SCAMP3, ARHGEF2-AS2, AL691482.3, SIRT1, ANXA7, PPIF, ACTA2, TBC1D12, NHLRC2, DCLRE1A, SYT9-AS1, FAM111A-DT, LOC100422399, MAP4K2, ENSG00000290026, RELA, GSTP1, ENSG00000289465,
SENP1, IL23A, ZSCAN2, WDR73, C16orf46, ENSG00000245059, TMEM102, TNFSF13, AC016876.3, NBR1, ENSG00000267002, ENSG00000267340, MMD, SEPTIN9, HMSD, POLRMT, SH2D3A, MIR4322, S1PR2, ILF3-DT, IL18R1, NR4A2, ENSG00000227946, SDC4, PDXK,
GGA1, RBX1, LINC00881, AP1AR, ENSG00000260526, SCLT1, C4orf33, PIK3R1, ENSG00000280987, SNHG4, TRIM41, DUSP22, ENSG00000287265, HSPA1A, HSPA1L, PEX7, LOC101927769, POLM, HSPB1, AHCYL2, KRABD3, SLCO5A1, SLCO5A1-AS1, ZNF706, AL137071.1,
IPPK, SLC44A1, WDR38, FLNA, GNB1, CENPS, CENPS-CORT, AL139424.1, ENSG00000289544, AL356488.2, SCARNA2, CREB3L4, LAMTOR2, ENSG00000203709, LNCATV, ZNF33A, ENSG00000233547, TAF10, CTSC, LOC101929174, TAF1D, BKGD, ENSG00000284057, EPS8, BCAT1,
ENSG00000255921, ENSG00000272822, SH2B3, KBTBD7, TM9SF2, GCH1, DICER1, DUT, DUT-AS1, ENSG00000273674, AC145285.6, ATXN1L, MLKL, VEZF1, ENSG00000280233, MED13, ENSG00000289293, AC087289.5, MFSD11, SRSF2, ELP2, SLC39A6, ENSG00000288917, GADD45B, ENSG00000269181,
HTRA2, GTF3C3, INO80D, NANP, ZNF337-AS1, AL355803.1, C2CD2, LINC00528, MAFF, EGOT, LOC124906209, VHL, GHRL, STAG1, TBL1XR1, NDUFC1, NAA15, TLR2, GALNT7, GALNT7-DT, PJA2, TNFAIP8, UBD, HLA-F, ENSG00000225864,
IER3, CLIC1, ENSG00000204110, GTPBP2, NFKBIE, EFHC1, ME1, STXBP5-AS1, AL138916.2, RPL31P29, MIOS, ENSG00000272894, REPIN1, NEIL2, RBIS, KLF10, AC016405.2, PLPP6, MAPKAP1, TESK2, ENSG00000288208, WARS2-AS1, WARS2, S100A4, AL358472.3,
UBQLN4, ENSG00000279430, DCAF8, SMG7, GTPBP4, AL359878.1, RBM17, BMS1, SLC16A9, MARVELD1, NAT10, CYB561A3, UBXN1, LOC102723878, RELA-DT, PRCP, RAB30, ETS1, MIR6090, YAF2, PPHLN1, NR4A1, AC091214.1, MBNL2, ENSG00000203441,
DNAAF2, ENSG00000175779, AC105137.2, IMP3, LUNAR1, USP7-AS1, ZNRF1, EMC6, TAX1BP3, GP1BA, SENP3, NTN1, UTP6, PSMD3, ENSG00000289922, NPLOC4, PTPN2, NEDD4L, CSNK1G2, CCDC159, PGLYRP2, JAK3, ARRDC2, SIX5, ODAD1,
RPL23AP79, DBI, C2orf76, RBMS1, WNT10A, TGIF2, DLGAP4-AS1, TGIF2-RAB5IF, ZNF295-AS1, SLC37A1, ENSG00000213888, SREBF2, LINC00690, AC010139.1, H1-10, ENSG00000249673, CAMK2D, HPF1, SUB1, AP3B1, GIN1, PPIP5K2, ANXA6, HLA-B, PRIM2,
ENSG00000229862, ZNF292, LOC124901355, REV3L, TRAF3IP2-AS1, LINC02541, LATS1, LOC645967, MCM7, AP4M1, IRF5, MRPS33, LOXL2-AS1, FNTA, ZBTB10, PARAIL, SQLE, SQLE-DT, MIR1204, COMMD5, JAK2, CD274, MSANTD3, CXCR3, GNB1-DT,
ARID1A, TRNAU1AP, FAM151A, LOC101926907, GBP4, AC099063.4, S100A3, FDPS, MIR9-1HG, DCAF8-DT, ENSG00000234142, CD34, TP53BP2, ENSG00000288999, KIAA1217, IRF7, FERMT3, RAB30-DT, LINC02703, CHD4, ENSG00000285238, CPNE8, ENSG00000289154, BLOC1S1, ENSG00000258311,
RLIG1, ENSG00000256311, SIRT4, SUCLA2, IRF9, AP4E1, LRRC49, PSMA4, RPS2, ENSG00000255198, ENSG00000255513, SNORA78, KNOP1, IQCK, SH2B1, ENSG00000260899, TMEM265, CCDC102A, RIPOR1, ZFHX3, CHMP1A, SPATA33, NAA38, GOSR1, CCL5,
STRADA, MRPS7, GGA3, RNF213, CEP192, ENSG00000266969, TAF4B, HDHD2, TIMM21, FBXO15, CYB5A, RAB3D, TMEM205, IER2, MRPL34, GRAMD1A, LSR, ZNF460-AS1, ZNF460, UBXN2A, ENSG00000235848, TXNDC9, EIF5B, GYPC, CXCR4,
DNAJC10, TYW5, MAIP1, NIF3L1, PPIL3, EIF4E2, TIGD1, MIR5001, GPR35, SLC35H1, LOC124904917, USP16, AF129075.2, NDUFA6, NDUFA6-DT, TBC1D22A, IQSEC1, ENSG00000288703, RABL3, GTF2E1, TPRA1, STAG1-DT, FXR1, PIGX, CEP19,
CXCL3, CXCL2, ENSG00000289241, LOC101928893, DAPP1, AC093916.1, AMACR, ENSG00000289791, AC114977.2, ERAP1, N4BP3, LOC100130357, TRIM31, ENSG00000271581, LTB, ENSG00000225914, RGL2, ENSG00000289100, LINC02539, ENSG00000236318, MATCAP2, METTL2B, ENSG00000271938, ENSG00000289603, RPS20,
SNORD54, ENSG00000253603, FBXL6, SLC52A2, CREB3, TLN1, MIR6853, ZBTB5, PTPA, FGR, USP24, TAF13, RNVU1-19, AC253572.2, BOLA1, SEMA4A, PEA15, KLHDC9, ZNF33B, LOC105378268, TLL2, ENSG00000256196, TTC12, TTC12-DT, AP002856.3,
PLEKHA8P1, ANO6, NABP2, SHMT2, AC137834.2, SOCS2, SOCS2-AS1, SLC8B1, DDX55, ENSG00000260131, LHFPL6, NUDT15, TUBGCP3, ZFHX2, TM9SF1, ENSG00000288820, LOC105370460, KTN1, SRSF5, SYNE3, SYNE3-AS1, HAUS2, LRRC57, ENSG00000285942, RAB27A,
LINC00926, LARP6, TMEM266, EFL1, PDE8A, MSRB1, ENSG00000215154, LOC652276, ARL2BP, IST1, CYBA, KSR1, UNC119, FLOT2, AC024267.6, ENSG00000265794, GRN, ACBD4, RNF126P1, ABCA5, NDUFAF8, ENSG00000267764, NDUFS7, PLEKHF1, PLEKHG2,
PTGIR, LENG9, MTHFD2, MAP4K4, PAX8-AS1, ASXL1, SLC17A9, HELZ2, IFNAR2-IL10RB, MTFP1, PACSIN2, SCO2, VGLL4, PARP14, LINC02015, PI4K2B, EXOC1-AS1, PELO, ITGA1, ERBIN, MCCC2, PHAX, C5orf15, PWWP2A, CPEB4,
LOC102725231, ZNF76, OARD1, VNN3P, HIVEP2, AC006042.1, ANLN, BAZ1B, ZP3, PDIA4, PRKAG2, LY96, YWHAZ, CTHRC1, OXR1, VPS28, RPP25L, FRG1HP, TRMO, AL499604.1, NEK6, SH2D3C, BBLN, SEC16A, TLR7,
PARK7, H6PD, ZNF436, PIGV, CDC14A, DCLRE1B, AP4B1, TTF2, RNVU1-6, ENSG00000233396, AC239799.2, GPATCH4, EDEM3, HNRNPU, BX323046.1, UPF2, ENSG00000237590, DDX50, TSPAN18, SELENOH, ENSG00000254732, CHRM1-AS1, CCDC88B, ENSG00000290061, RPS6KB2,
SMIM38, CXCR5, TM7SF3, AC087257.1, SLC4A8, GALNT6, CD63, ZC3H10, ENSG00000258048, CRADD, RPL9P24, TPT1, ENSG00000170919, CHURC1-FNTB, CHURC1, VRK1, MIR4710, RASGRP1, SERF2, BCL2A1, ZC3H7A, AC010654.1, UBFD1, EARS2, TUFM,
KLHL36, IRF8, ENSG00000289423, MED11, FAM117A, ENSG00000290039, CCDC47, DDX42, DDX5, SMAD7, TYK2, DHPS, ENSG00000285589, AC011446.3, IL27RA, AC022098.2, TPM4, FCHO1, SERTAD1, AC010271.2, PPP1R15A, ENSG00000236790, SMC6, ACYP2, MTIF2,
INO80B, INO80B-WBP1, GCFC2, AC005034.6, GPD2, ENSG00000289018, DLGAP4, B4GALT5, SUN2, ENSG00000291007, DHX30, NME6, ENSG00000289043, RAD54L2, GNL3, PBRM1, LINC00973, ZBTB11, ZBTB11-AS1, ZNF148, ENSG00000289324, CHIC2, CEP135, HELQ, MRPS18C,
DDX60, FABP5P5, LNPEP, KCNN2, ENSG00000290020, ZCCHC10, ENSG00000287054, G3BP1, AL121944.1, HLA-L, MCM3, SMPD2, PPIL6, ENSG00000200895, ENSG00000219532, ENSG00000270419, QKI, SFT2D1, LOC100289495, TTYH3, AC006482.1, WASL, WASL-DT, UBE2H, ENSG00000244036,
ESCO2, SDCBP, RPL5P24, EBAG9, EBAG9UORF, LOC124902027, RAD23B, INIP, TNFSF15, C9orf163, MID1IP1, PIK3CD-AS1, MTHFR, CLCN6, LINC02596, MOB3C, MUC1, RAB29, LAMB3, HHAT, RCOR3, TASOR2, LRMDA, MKI67, RIC8A,
TALDO1, EIF3F, LOC124902629, ENSG00000289919, C11orf58, CD59, CNOT12, ENSG00000255139, TMEM258, FEN1, MIR611, B3GAT3, SLC3A2, AC005865.2, ENSG00000291189, ITPR2, ENSG00000257718, DDX23, SMARCC2, AC073896.4, R3HDM2, ATP23, DUSP6, BRI3BP, NUP58,
AL590787.1, ALOX5AP, ARHGEF40, PSME1, IPO4, AL136295.17, ENSG00000258038, NIN, SLC8A3, AL049839.3, HSP90AA1, DTWD1, FAM227B, MYO5A, SEMA7A, UNC45A, ZNF668, TERF2, SCO1, ADPRM, PEMT, AC020558.1, EPN2-AS1, PSMD11, HNF1B,
MBTD1, TSPAN10, ENSG00000176912, NDUFV2, ENSG00000265257, ENSG00000288939, ENSG00000279250, VPS4B, CIRBP, MIR6791, ENSG00000167807, FDX2, PDE4A, ZNF799, ENSG00000268744, TNPO2, ENSG00000267598, BST2, BISPR, IGFLR1, SLC1A5, AC092617.1, TTC32, ENSG00000271991, AC104695.4,
MEMO1, RNU6-951P, MOGS, AC005041.5, SUCLG1, ENSG00000289076, CCDC93, ENSG00000279227, CLASP1, NIFK-AS1, MAP3K2, MAP3K2-DT, HSPD1, RAPH1, GPR55, AC017104.1, ING5, DDRGK1, PCNA, RNU6-743P, SYS1, ELMO2, RAD18, KIF9, HYAL3,
NAA80, ENSG00000244119, TIPARP, PCYT1A, AC108471.3, CXCL1, TNIP3, HMGB2, ENSG00000288728, LINC02213, OTULIN, OTULIN-DT, MAST4, AC009126.1, GRAMD2B, STING1, PSD2-AS1, LARP1, ZFP62, MIR4645, PAK1IP1, C6orf52, E2F3, H4C12, TUBB,
GPSM3, UBR2, PHIP, AL356776.2, MYB, IL22RA2, TFB1M, PURB, AC004854.2, TFPI2, ENSG00000234695, ZC3HC1, AKR1B15, MTMR9, AF131216.4, TNFRSF10B-AS1, TACC1, GDAP1, AC103952.1, HEY1, LINC01607, CFAP418, SPAG1, TRIB1, DCAF10,
NAA35, DELEC1, AL161785.2, ASS1, TBL1X, AF241728.2, FAAH2, IL2RG, ENSG00000285171, ENSG00000290006, AGO3, ZFP69B, ALG6, ITGB3BP, EFCAB7, KYAT3, RBMXL1, TRIM33, ENSG00000274265, ENSG00000289614, AL358472.4, SLC50A1, IKBKE-AS1, CD46, TOMM20,
MTR, DRC8, VIM, AC010997.2, PLEKHA1, GTF2H1, POLR2G, PIH1D2, NKAPD1, CCDC77, C1S, CREBL2, RAPGEF3, CCNT1, CD63-AS1, YEATS4, AC124784.1, TTC41P, ENSG00000289557, MAPKAPK5, MAPKAPK5-AS1, ENSG00000292259, MTIF3, ENSG00000289827, ALG5,
EXOSC8, WBP4, ENSG00000271395, TNFSF13B, RBM23, ENSG00000237054, PLEKHG3, ENSG00000258793, AL118558.3, ENSG00000289482, KLC1, MAPDA, LCMT2, CTDSPL2, ENSG00000259595, ENSG00000259354, SQOR, SMASR, GSPT1, COQ7, COQ7-DT, NFATC2IP, RPGRIP1L, FTO, GOT2,
TRADD, AC020978.6, ENSG00000279621, CHD3, HROB, NMT1, DCAKD, HEXIM1, AC142472.1, AMZ2P1, AC007639.1, SUMO2, CANT1, CYBC1, NOL4, TCF4, TXNL1, RFX2, ZNF491, AC008543.5, ADGRL1-AS1, ENSG00000266913, KCNN1, UBA52, GATAD2A,
PDCD5, ENSG00000275012, PPP1R12C, AC010327.8, RPS5, MIR4754, ENSG00000236008, E2F6, CCDC121, GPN1, PPM1B, ENSG00000273106, ENSG00000285542, LOC105369167, C1D, MCEE, MPHOSPH10, TET3, EIF2AK3, MGAT5, HSPE1, NOP56, MIR1292, APMAP, AL035661.2,
CHMP4B, ADA, ZNF335, LINC01271, JAM2, RCAN1, MX1, BCL2L13, PITPNB, TTC28-AS1, ENSG00000277460, CHEK2, LOC107985563, ZC3H7B, TEF, TRABD, AC099332.1, ARF4, AC026341.1, GSK3B, HACD2, ENSG00000239523, MELTF-AS1, CDC20B, MIR449C,
ARSK, SKIC3, SLC22A4, ATOX1, ENSG00000246334, RUFY1, CANX, MGAT1, TFAP2A, MCUR1, DDR1, HLA-DMB, LAMA2, ENSG00000236591, AP5Z1, ARL4A, AC004549.1, NT5C3A, COG5, ENSG00000004866, TNFRSF10B, LRP12, PLEC, CDC14B, ENSG00000282897,
PSMD5, ENSG00000288956, ASB9, TASL, AL592164.2, PQBP1, TIMM17B, ARHGEF9, ENSG00000283234, MIR6732, ZMPSTE24, ENSG00000259943, ZNF684, ENSG00000291138, PDZK1IP1, CDC7, F3, ENSG00000288736, H2AC21, PI4KB, AL391069.3, TIPRL, FIRRM, METTL18, RGL1,
RGS1, AC244034.2, AKT3, ENSG00000272195, LINC02642, MLLT10, AC068898.1, ANK3, NRBF2, HERC4, ASCC1, ANAPC16, BTRC, CHST15, BET1L, METTL15, SLC39A13, ZFP91, ENSG00000255073, STX5, STX5-DT, MARK2, AP006287.2, ATG16L2, ENSG00000285693,
MOGAT2, LINC02728, USP2-AS1, EMG1, PHB2, ENSG00000290146, AC007655.1, WNT1, RASSF3, RASSF3-AS1, WASHC3, BRCA2, ZAR1L, COG3, DIS3, PIBF1, CHD8, ENSG00000258404, LINC00239, EIF5, AFG2B, LDHAL6B, GLCE, AC105020.6, CIAO3,
NTHL1, TSC2, ERI2, ENSG00000291073, SPNS1, ENSG00000261067, MIR762HG, MIR4519, ENSG00000245768, RRAD, FBXL8, NUTF2, CLUH, AC005696.1, ENSG00000224647, B9D1, MAPK7, ZPBP2, KCNH4, DHX40, CEP95, JPT1, P4HB, L3MBTL4, CABYR,
AC104985.1, ENSG00000280406, ENSG00000267583, SLC39A3, ENSG00000267001, RAVER1, AC114271.1, ENSG00000257355, ZNF878, MAN2B1, WDR83, ENSG00000280194, CARD8, SPHK2, RPL18, CHMP2A, TAF1B, RAB10, HADHA, HADHB, AGBL5-AS1, LGALSL, ENSG00000223935, AC073046.1, CHMP3,
MRPS9, MRPS9-AS2, OLA1, HSPE1-MOB4, DNAJB2, SMIM26, ENSG00000284776, LINC01270, ADNP, DSCR9, Z99774.1, MIATNB, ENSG00000275942, ENSG00000276991, HSCB, RNF185, MIR3928, ENSG00000100101, NOL12, CENPM, TRMU, TUBGCP6, ENSG00000288871, TOP2B, MIR4442,
ALS2CL, RBM6, MIR5787, RPL24, ZDHHC23, AC128687.2, ENSG00000272967, U2SURP, U2SURP-AS1, PTX3, LPP, SEPSECS, ENSG00000281501, NUDT9, MTTP, ENSG00000288785, ENSG00000151611, ETFDH, C4orf46, AGA, ING2-DT, ING2, LINC02363, ENSG00000271538, NSUN2,
SRD5A1, SLC1A3, PDE4D, ENSG00000272523, ENSG00000289260, LYRM7, RAPGEF6, ENSG00000280161, LINC02569, CFB, SNRPC, MAPK14, ETV7, ENSG00000224666, ENSG00000231881, PSMA2, MRPL32, ENSG00000256646, CRCP, ENSG00000290090, COPS6, IMMP2L, SSBP1, WEE2-AS1, GOLGA7,
RIPK2, CFAP418-AS1, ENSG00000253395, ZFAT, PUM3, ENSG00000289552, ZFAND5, ENSG00000288865, VPS13A, ENSG00000158169, ADAMTS13, INPP5E, SNHG7, LINC01342, TNFRSF14, DDOST, USP48, RCC1, COL16A1, CLSPN, TOE1, MUTYH, TMEM59, CD58, ENSG00000203804,
ARPC5, ENSG00000270708, WDR26, ABI1, TSPAN15, CAMK2G, VCL, TSSC4, HPS5, AL078612.1, AMBRA1, NUP160, OSBP, SNHG1, SNORD25, SNORD27, SNORD26, POLA2, ENSG00000285816, AP000944.6, PPP6R3, EED, ZW10, MIR4493, HYLS1,
KDM5A, TMEM52B, ENSG00000247903, RARG, R3HDM2-DT, METTL1, EEF1AKMT3, TMBIM4, ENSG00000228144, CKAP4, MVK, MMAB, PTPN11, AC069209.1, AC069209.2, DIABLO, KMT5A, TPTE2-AS1, USP12, ENSG00000230641, WDFY2, RAB20, ANKRD10, PARP2, AL355075.4,
RPPH1, TRAJ47, ENSG00000259003, AL133485.3, GPHN, AL359232.1, RAD51B, ACYP1, ENSG00000279140, AC127522.1, SNAP23, ELL3, AC103740.2, LACTB, TRIP4, AC011939.3, RNPS1, ENSG00000260778, ARL6IP1, ENSG00000260342, REXO5, DNAH3, SMG1P3, IL4R, COG4,
SF3B3, AC135782.2, OVCA2, AC090617.10, MYBBP1A, SPAG7, ENSG00000230647, DRG2, ENSG00000230607, TAOK1, AC068025.1, MIR4523, SLFN13, KAT7, SAMD14, CLTC, AC091271.1, WFDC21P, RECQL5, SAP30BP, TGIF1, ZBTB14, WDR7, PMAIP1, AC022726.1,
MIR27A, MIR23A, MIR24-2, FFAR2, AC092295.1, ZNF260, IRGQ, MIR4531, BCL3, DMWD, GYS1, RUVBL2, AC011450.1, PIH1D1, ALDH16A1, NR1H2, CTU1, ZNF865, LDAH, TP53I3, SUPT7L, SLC4A1AP, LOC100505774, CHAC2, DUSP2,
ZEB2, FASTKD1, SAILR, AC021016.3, LOC124907995, AC114812.2, RTF2, MIR155HG, AP001442.1, IFNGR2, ENSG00000289939, ENSG00000237945, CBR3-AS1, SLX9, LINC01547, ARL2BPP10, CHCHD4, TMEM43, CCDC174, SCN11A, WDR48, ENSG00000272146, RDUR, TIGIT, CD86,
RASA2, PSMD2, RPL39L, LPP-AS2, TP63, RNF168, RHOH, NFXL1, CLOCK, RCHY1, THAP6, TRMT10A, SPRY1, OTUD4, TMEM131L, ZNF622, ENSG00000289112, PRLR, OSMR, ENSG00000249740, PLPP1, ENSG00000229666, CAST, TH2LCRR, PCDH1,
FBXO38, ENSG00000247199, SYNPO-AS2, BOD1, ZNF354B, ABCF1, ENSG00000290047, DDX39B, DDX39B-AS1, HLA-DQB1, ILRUN, LMBRD1, SNHG5, PNISR, ENSG00000228506, PRDM1, GTF3C6, AL596188.1, HBS1L, LOC124901405, LFNG, AC013436.1, TPST1, EIF4H, BAIAP2L1,
LOC392787, TMEM209, PCM1, RHOBTB2, PPP2R2A, RB1CC1, ENSG00000288818, ENSG00000202360, RAD21, RAD21-AS1, MINCR, MOB3B, ENSG00000285103, VPS13A-AS1, FSD1L, TMEM245, AL138895.1, NR6A1, URM1, AL158207.2, GRIPAP1, ATP11C, TAFAZZIN, IKBKG, ENSG00000238164,
AGTRAP, ENSG00000236200, STIL, RHOC, RNVU1-31, KCNN3, TMCO1, NCF2, ZC3H11A, ZBED6, RBBP5, ENSG00000289994, DDX21, ECD, FAM149B1, ENSG00000275693, HELLS, DUSP5, ABRAXAS2, SBF2-AS1, RPS13, TTC17, AC087276.2, TTC9C, ENSG00000290057,
NEAT1, ENSG00000278144, MALAT1, ENSG00000256189, DIXDC1, USP28, ARHGEF12, CHEK1, ENSG00000288907, AP001318.1, SLC48A1, TMBIM6, ZFC3H1, RASSF9, LINC02392, CEP83, CEP83-DT, MIR5700, OAS1, LINC01089, LINC00327, LRCH1, GUCY1B2, TGDS, PABPN1,
TOGARAM1, MIDEAS-AS1, SNW1, SLIRP-OT1, RPL23AP10, CDCA4, OIP5, NUSAP1, SMAD3, PPCDC, ENSG00000279719, LOC128071545, AKAP13, MIR7706, FANCI, PRC1, TM2D3, ENSG00000289028, AC106739.1, FBRS, ZNF646, CENPT, ENSG00000197943, ENSG00000268804, PIEZO1,
VPS53, SMG6, CAMTA2, AC004771.3, DHX33, ENSG00000262099, SSH2, STAT3, PSME3, UTP18, AC120024.1, DUS1L, ENSG00000262001, GNAL, SNRPD1, NARS1, ENSG00000231544, LMAN1, KDSR, KDSR-DT, PTBP1, ADAT3, SCAMP4, STAP2, TIPE1,
AC011511.3, ZNF823, ZNF43, ZNF91, ZNF226, AC138470.2, ZC3H4, LIG1, ZSWIM9, SPIB, DDX1, PPP1CB, GEMIN6, AHSA2P, RNF181, ENSG00000288858, RNF103, EIF2AK3-DT, AC012307.1, COX5B, RPL31, AC016738.1, UXS1, LIMS1, IL36G,
NMI, PLEKHA3, CASP8, CCL20, COPS7B, NAA20, BCL2L1, AHCY, RN7SL116P, LOC100131496, RIPOR3-AS1, SOD1, ENSG00000234509, CBR3, AP001610.3, DGCR8, XBP1, TOMM22, ENSG00000228274, ZNF620, MITF, ARL6, PHLDB2, LOC100287290, SH3BP2,
BOD1L1, MIR5091, CPEB2-DT, RBM47, G3BP2, CXCL11, RPL36P8, CXXC4-AS1, CLGN, CDH18, TARS1, ENSG00000249572, NIM1K, HINT1, RACK1, SNORD95, H4C11, ZSCAN12, PHF1, MTCH1, ENSG00000231102, SRF, SLC29A1, BEND6, ENSG00000287933,
LOC124901407, BCLAF1, LOC124901408, RPS6KA2, PSMG3, PSMG3-AS1, AMZ1, AHR, LOC101927609, ENSG00000283321, ENSG00000196295, DBNL, ENSG00000288746, FASTKD4, VOPP1, MUC12-AS1, PARP12, NOM1, LOC105375635, RRM2B, ENSG00000246263, LOC105375743, ZNF696, ENSG00000272172, MAFA,
SMARCA2, CHMP5, DCAF12, EXOSC3, MIRLET7A1HG, TXN, POLE3, C9orf43, CNTRL, GSN, HSPA5, HSPA5-DT, MRPS2, PIERCE1, PRDX4, DDX3X, MIR766, NADK, LRRC47, SLC2A5, UBR4, ECE1, TEX46, KDM1A, LINC01144,
ENSG00000290013, LOC124904219, RNVU1-2A, AL450992.1, CHTOP, ENSG00000271853, AL162258.2, IL6R-AS1, PMVK, AL451085.1, AL592146.2, AC119673.1, ENSG00000289377, TBCE, LOC124904559, LYST, CAMK1D, NSUN6, ANKRD26, ITGB1-DT, TMEM254, ENSG00000230091, KIF20B, AL157400.3, IRAG1-AS1,
PRPF19, ENSG00000257052, MTA2, UQCC3, MIR612, AP000769.6, ENSG00000279243, SIPA1, CFL1, PACS1, PICALM, ENSG00000254699, MTMR2, CWF19L2, AP002008.1, SLC37A4, ESAM-AS1, LIMA1, DNAJC14, TMEM198B, ENSG00000257921, LINC02454, THAP2, UBE2N, VPS29,
RAD9B, ENSG00000278993, ENSG00000232117, HMGB1, USPL1, FRY, SUGT1, SUGT1-DT, NDRG2, AJUBA, KLHL28, ARF6, ZC2HC1C, CIPC, ENSG00000259164, GTF2A1, GTF2A1-AS1, LINC02328, ATG2B, GSKIP, WDR20, ZNF839, IGHV3-63, ENSG00000259347, CD276,
ST20-MTHFS, ENSG00000288604, TLNRD1, ENSG00000272888, UQCC4, MAPK8IP3, MRPS34, EME2, TEDC2-AS1, LOC101929566, NAA60, LOC105371062, SMG1P1, RRN3P3, ENSG00000291060, ENSG00000205534, ENSG00000279583, MVP, HERPUD1, SLC7A6, USP10, AC092723.5, PFN1, EFCAB5, SLFN5,
EIF1, LOC124904154, SLC39A11, CYGB, AC015802.5, RTTN, LOC105372180, NFATC1, AC104521.1, RPL36, ENSG00000196605, KRI1, ENSG00000269303, ZNF383, TBC1D17, AKT1S1, PPP6R1, ZNF417, ENSG00000269476, NOL10, RN7SL832P, RDH14, CDC42EP3, ENSG00000239332, FANCL,
AC007250.1, BCL11A, CCT4, DUSP11, ARID5A, EDAR, MIR4785, TTC21B, CAVIN2, ENSG00000233766, RNF25, STK36, CT75, RNF228, PTMA, UBOX5, FASTKD5, AL035420.1, NORAD, DSN1, SRC, ENSG00000277611, SYS1-DBNDD2, C20orf204, GART,
SON, TMEM97P1, TXN2, APOBEC3H, ADSL, ENSG00000284431, L3MBTL2, ACO2, LOC124905134, EDEM1, AC026202.3, THUMPD3-AS1, NR2C2, FGD5-AS1, LINC01988, ENSG00000288724, KLHL18, ANAPC13, CEP63, ENSG00000288700, AC117383.1, LINC00886, DNAJC19, SOX2-OT, DNAJB11,
TBCCD1, OPA1, EEF1A1P23, LINC01972, LINC01968, NCBP2, NELFA, LOC643014, AC092674.1, PDLIM5, SGMS2, AC097658.3, LINC02236, PRKAA1, ENSG00000288911, ENSG00000177738, KIF2A, ENSG00000288643, SREK1IP1, MIR583, SLC25A46, VDAC1, TGFBI, DIAPH1, RPL26L1,
RPL26L1-AS1, AL158817.1, MDC1, MICA, ENSG00000288587, BRD2, PPARD, CDKN1A, PPIL1, TOMM6, POLR1C, MIR548AJ1, UST, NUDT1, MRM2, ENSG00000286192, IMMP1LP3, ZNF316, CDK13, ENSG00000259826, ENSG00000291153, PMS2P4, TMEM243, AC003092.1, SLC25A13,
PMS2P1, ENSG00000272752, ENSG00000290682, PILRA, NAMPT, NAMPT-AS1, ENSG00000273297, ENSG00000214106, ENSG00000289622, RNU6-1276P, KAT6A, UBE2V2, YTHDF3, ENSG00000270673, ENSG00000247570, TPD52, ENSG00000275103, VIRMA, VIRMA-DT, INTS8, LOC101927245, LINC00964, AC083843.2, SPATC1, GAS1RR
